Set: MSSI2.225 virus replication protein (gene: rep)
Species: Homo sapiens
Database: Enrichr library Virus-Host PPI P-HIPSTer 2020
Set type: human proteins that interact, or are predicted to interact, with a virus or viral protein
Resource: http://phipster.org/

Genes (11):
- AP2A1 (adaptor related protein complex 2 subunit alpha 1)
- APP (amyloid beta precursor protein)
- ATM (ATM serine/threonine kinase)
- BRCA1 (BRCA1 DNA repair associated)
- CDK2 (cyclin dependent kinase 2)
- CSNK2A1 (casein kinase 2 alpha 1)
- ELAVL1 (ELAV like RNA binding protein 1)
- FN1 (fibronectin 1)
- GSK3B (glycogen synthase kinase 3 beta)
- PFAS (phosphoribosylformylglycinamidine synthase)
- SUMO2 (small ubiquitin like modifier 2)
